# ALX1 target genes

Organism: Homo sapiens
Source: Enrichr library Enrichr Users Contributed Lists 2020
Set type: gene lists contributed by users
Resource: https://maayanlab.cloud/Enrichr

Genes (26):
ACTL7B CA1 CAMKV CASP7 FAT1 HMBS KCTD1 KCTD15 LHFPL3 MARCKS MEIS1 MON1A NFE2 NREP NUDT19 PAX6 PBX4 PCED1B PLAC8 PLCH1 PRPSAP2 SCML4 SLC38A5 VMA21 WEE2
ZDHHC9
